# PMC4955784 F1

Organism: Homo sapiens
Source: Enrichr library PFOCR Pathways 2023
Set type: genes read from a pathway figure of a published paper
Resource: https://pfocr.wikipathways.org/

Genes (36):
EIF4EBP1 RPS28 PRKCE PNN API5 ACTR8 EIF2S3 EIF2B5 RPS27A EGFR TSC2 IGF1R RPS18 MTOR CTNNB1 AXL PTEN MUC1 STAT3 RPS6 RHEB GSK3B MAPKAPK2 EIF2S3X PTPN11
IRS2 EIF2S2 SET INPPL1 TIMELESS PIK3R1 CDC42 PRKCA EIF2S1 PDPK1 HSPA4

Study: PMC4955784
